# ATF6

Organism: Homo sapiens
Source: Harmonizome dataset MotifMap Predicted Transcription Factor Targets
Set type: transcription factor
Association: target gene-transcription factor associations predicted using known transcription factor binding site motifs
Measurement: association by computational motif search

activating transcription factor 6. This gene encodes a transcription factor that activates target genes for the unfolded protein response (UPR) during endoplasmic reticulum (ER) stress. Although it is a transcription factor, this protein is unusual in that it is synthesized as a transmembrane protein that is embedded in the ER. It functions as an ER stress sensor/transducer, and following ER stress-induced proteolysis, it functions as a nuclear transcription factor via a cis-acting ER stress response element (ERSE) that is present in the promoters of genes encoding ER chaperones. This protein has been identified as a survival factor for quiescent but not proliferative squamous carcinoma cells. There have been conflicting reports about the association of polymorphisms in this gene with diabetes in different populations, but another polymorphism has been associated with increased plasma cholesterol levels. This gene is also thought to be a potential therapeutic target for cystic fibrosis. [provided by RefSeq, Aug 2011] (NCBI Entrez Gene Database, 22926)

Genes (1):
EVX2
